# negative regulation of proteasomal protein catabolic process

Organism: Canis lupus familiaris
Source: Gene Ontology annotations
Aspect: biological process
Evidence codes: IBA biological aspect of ancestor; IEA electronic annotation

Any process that stops, prevents or reduces the frequency, rate or extent of proteasomal protein catabolic process.

Genes annotated directly (2):
- OPHN1 (oligophrenin 1): involved in, IBA; IEA
- PSMF1 (proteasome inhibitor subunit 1): involved in, IBA; IEA

Genes annotated directly: involved in, IEA (4):
PRKCG, ALAD, PSME3IP1, MARCHF7

Further genes annotated to more specific terms (28):
- USP25 (ubiquitin specific peptidase 25)
- BAG5 (BAG cochaperone 5)
- UBXN1 (UBX domain protein 1)
- USP38 (ubiquitin specific peptidase 38)
- CCAR2 (cell cycle and apoptosis regulator 2)
- EIF3H (eukaryotic translation initiation factor 3 subunit H)
- N4BP1 (NEDD4 binding protein 1)
- CBX4 (chromobox 4)
- KLHL40 (kelch like family member 40)
- AQP11 (aquaporin 11)
- NOP53 (NOP53 ribosome biogenesis factor)
- KAT2A (lysine acetyltransferase 2A)
- PHF20L1 (PHD finger protein 20 like 1)
- BAG6 (BAG cochaperone 6)
- CAMLG (calcium modulating ligand)
- SVIP (small VCP interacting protein)
- OGT (O-linked N-acetylglucosamine (GlcNAc) transferase)
- FBXO32 (F-box protein 32)
- SGTA (small glutamine rich tetratricopeptide repeat co-chaperone alpha)
- LOC119865231 (UBX domain-containing protein 2A)
- STYX (serine/threonine/tyrosine interacting protein)
- FHIT (fragile histidine triad diadenosine triphosphatase)
- HFE (homeostatic iron regulator)
- DDRGK1 (DDRGK domain containing 1)
- USP14 (ubiquitin specific peptidase 14)
- TTC36 (tetratricopeptide repeat domain 36)
- STK33 (serine/threonine kinase 33)
- USP5 (ubiquitin specific peptidase 5)

Identifier: GO:1901799
Synonyms: down regulation of proteasomal protein catabolic process; down regulation of proteasome-mediated protein catabolic process; down regulation of proteasome-mediated protein catabolism; down-regulation of proteasomal protein catabolic process; down-regulation of proteasome-mediated protein catabolic process; down-regulation of proteasome-mediated protein catabolism
Parent terms: is a negative regulation of protein catabolic process; is a regulation of proteasomal protein catabolic process
Regulates: negatively regulates proteasomal protein catabolic process
Child terms with annotated genes: negative regulation of proteasomal ubiquitin-dependent protein catabolic process (22); negative regulation of ERAD pathway (6)
